# Smith-Lemli-Opitz syndrome

Organism: Homo sapiens
Source: DISEASES (Jensen lab), knowledge channel; confidence from 1 to 5

An autosomal recessive disorder of CHOLESTEROL metabolism. It is caused by a deficiency of 7-dehydrocholesterol reductase, the enzyme that converts 7-dehydrocholesterol to cholesterol, leading to an abnormally low plasma cholesterol. This syndrome is characterized by multiple CONGENITAL ABNORMALITIES, growth deficiency, and INTELLECTUAL DISABILITY.

Genes annotated directly (1):
- DHCR7 (7-dehydrocholesterol reductase): confidence 5, MedlinePlus

Identifier: DOID:14692
Synonyms: 7-Dehydrocholesterol Reductase Deficiency; DHCR7-RELATED CONDITION; Hyperotosis Corticalis Generalisata Familiaris; Lethal Acrodysgenital Syndrome; Polydactyly, Sex Reversal, Renal Hypoplasia, And Unilobar Lung; RSH SLO Syndrome
Parent terms: is a steroid inherited metabolic disorder; is a syndrome; is a lipid metabolism disorder; is a Dyslipidemias; is a Multiple Abnormalities
